Organism: Homo sapiens
Source: miEAA, MNDR precursor

microRNAs (18):
- hsa-mir-1180
- hsa-mir-1236
- hsa-mir-1247
- hsa-mir-1287
- hsa-mir-511
- hsa-mir-545
- hsa-mir-582
- hsa-mir-589
- hsa-mir-600
- hsa-mir-611
- hsa-mir-619
- hsa-mir-627
- hsa-mir-635
- hsa-mir-641
- hsa-mir-654
- hsa-mir-662
- hsa-mir-769
- hsa-mir-935

microRNA set: Gastritis atrophic
